pkgi
Homo sapiens, Harmonizome dataset GeneRIF Biological Term Annotations

Set type: biological term
Association: gene-biological term associations from literature-supported statements describing functions of genes
Measurement: association by literature curation

Genes (8):
PCSK5 PRKG1 CCDC80 FN1 TRIM39-RPP21 FURIN TGFB1 PCSK7
